vestibulocochlear nerve structural organization
Rattus norvegicus, Gene Ontology annotations

The process that contributes to the act of creating the structural organization of the vestibulocochlear nerve. This process pertains to the physical shaping of a rudimentary structure. This sensory nerve innervates the membranous labyrinth of the inner ear. The vestibular branch innervates the vestibular apparatus that senses head position changes relative to gravity. The auditory branch innervates the cochlear duct, which is connected to the three bony ossicles which transduce sound waves into fluid movement in the cochlea.

Identifier: GO:0021649
Synonyms: vestibulocochlear nerve structural organisation
Parent terms: is a cranial nerve structural organization; part of vestibulocochlear nerve morphogenesis
Aspect: biological process
Evidence codes: IEA electronic annotation; ISO sequence orthology

Genes annotated directly (2):
- Nrp1 (neuropilin 1): involved in, IEA; ISO
- Nrp2 (neuropilin 2): involved in, ISO
